Cell type: Muscle cells, Colon
Species: Mus musculus
Database: singleCellBase
Subtypes: Enteric smooth muscle
Papers: Structural Remodeling of the Human Colonic Mesenchyme in Inflammatory Bowel Disease
Tissue: Colon

Markers, PMID 30270042 (2):
- Des (desmin)
- Myh11 (myosin, heavy polypeptide 11, smooth muscle)
